Drugs and their targets in the Therapeutic Target Database (DSigDB)
Organism: Homo sapiens
Each line gives the genes, then the name.

inhibitor of OPRL1 -> CHEMBL234771
inhibitor of OPRL1 -> CHEMBL405212
inhibitor of OPRL1 -> CHEMBL234543
inhibitor of OPRL1 -> CHEMBL504587
inhibitor of OPRL1 -> CHEMBL504461
inhibitor of OPRL1 -> CHEMBL433814
inhibitor of VWF; antagonist of OPRL1 -> JTC-801
inhibitor of OPRL1 -> CHEMBL230145
inhibitor of OPRL1 -> CHEMBL229016
inhibitor of OPRL1 -> CHEMBL231874
inhibitor of OPRL1 -> CHEMBL500773
inhibitor of OPRL1 -> CHEMBL558807
inhibitor of OPRL1 -> CHEMBL395838
inhibitor of OPRL1 -> CHEMBL231607
inhibitor of OPRL1 -> CHEMBL526352
inhibitor of OPRL1 -> CHEMBL256687
inhibitor of OPRL1 -> CHEMBL270231
inhibitor of OPRL1 -> CHEMBL504540
inhibitor of OPRL1 -> CHEMBL438537
inhibitor of OPRL1 -> CHEMBL414542
inhibitor of OPRL1 -> CHEMBL507269
inhibitor of OPRL1 -> CHEMBL397945
inhibitor of OPRL1 -> CHEMBL525604
inhibitor of OPRL1 -> CHEMBL115508
inhibitor of OPRL1 -> CHEMBL505632
inhibitor of OPRL1 -> CHEMBL524873
inhibitor of OPRL1 -> CHEMBL524339
inhibitor of OPRL1 -> CHEMBL272084
inhibitor of OPRL1 -> CHEMBL270216
inhibitor of OPRL1 -> CHEMBL210770
inhibitor of OPRL1 -> CHEMBL394695
inhibitor of OPRL1 -> 4-phenyl-1-(1-phenylpropan-2-yl)piperidin-4-ol
inhibitor of OPRL1 -> CHEMBL555757
inhibitor of OPRL1 -> CHEMBL401234
inhibitor of OPRL1 -> CHEMBL503512
inhibitor of OPRL1 -> CHEMBL507847
inhibitor of OPRL1 -> CHEMBL393971
inhibitor of OPRL1 -> CHEMBL442113
inhibitor of OPRL1 -> CHEMBL231664
inhibitor of OPRL1 -> CHEMBL404530
